# diadenosine hexaphosphate catabolic process

Organism: Arabidopsis thaliana
Source: Gene Ontology annotations
Aspect: biological process
Evidence codes: IBA biological aspect of ancestor

The chemical reactions and pathways resulting in the breakdown of diadenosine hexaphosphate.

Genes annotated directly: involved in, IBA (7):
- NUDT17 (nudix hydrolase homolog 17)
- NUDT16 (nudix hydrolase homolog 16)
- NUDX13 (nudix hydrolase homolog 13)
- NUDT21 (nudix hydrolase homolog 21)
- NUDT4 (nudix hydrolase homolog 4)
- NUDT18 (nudix hydrolase homolog 18)
- NUDT12 (nudix hydrolase homolog 12)

Identifier: GO:1901909
Synonyms: diadenosine hexaphosphate catabolism; diadenosyl hexaphosphate breakdown; diadenosyl hexaphosphate catabolic process; diadenosyl hexaphosphate catabolism; diadenosyl hexaphosphate degradation
Parent terms: is a diadenosine polyphosphate catabolic process
